Set: NUDT1
Species: Homo sapiens
Database: Harmonizome dataset Pathway Commons Protein-Protein Interactions
Description: nudix (nucleoside diphosphate linked moiety X)-type motif 1. Misincorporation of oxidized nucleoside triphosphates into DNA/RNA during replication and transcription can cause mutations that may result in carcinogenesis or neurodegeneration. The protein encoded by this gene is an enzyme that hydrolyzes oxidized purine nucleoside triphosphates, such as 8-oxo-dGTP, 8-oxo-dATP, 2-hydroxy-dATP, and 2-hydroxy rATP, to monophosphates, thereby preventing misincorporation. The encoded protein is localized mainly in the cytoplasm, with some in the mitochondria, suggesting that it is involved in the sanitization of nucleotide pools both for nuclear and mitochondrial genomes. Several alternatively spliced transcript variants, some of which encode distinct isoforms, have been identified. Additional variants have been observed, but their full-length natures have not been determined. A single-nucleotide polymorphism that results in the production of an additional, longer isoform (p26) has been described. [provided by RefSeq, Jul 2008] (NCBI Entrez Gene Database, 4521)
Link: http://www.ncbi.nlm.nih.gov/gene/4521
Set type: interacting protein
Association: protein-protein associations from low-throughput or high-throughput protein-protein interaction data
Measurement: association by data aggregation

Genes (730):
AAK1, AAMP, ACACA, ACADM, ACAT1, ACOX1, ACTA2, ACTB, ACTBL2, ACTN1, ADK, AGL, AGO1, AGO2, AHCY, AHNAK, AHSA1, AIFM1, ALB, ALDH1B1, ALDH2, ALDH3A2, ALDH9A1, ALDOC, ALYREF,
AMPD1, ANAPC1, ANK2, ANKFY1, ANXA1, ANXA2, ANXA4, ANXA7, APOBEC3B, ARF1, ARG1, ATG16L1, ATG3, ATG4B, ATG7, ATP1A2, ATP5F1A, ATP5F1B, ATP5F1C, ATP5MG, ATP5PO, ATP6V1G2, AZGP1, BAG4, BCAS2,
BCKDHA, BCL2L2-PABPN1, BRIX1, BUB3, C18orf32, C1QBP, C8orf33, CAD, CALML5, CALR, CAMK2D, CAND1, CANX, CAPZB, CARM1, CAT, CBR3, CBS, CCT2, CCT3, CCT4, CCT6A, CCT7, CCT8, CDA,
CDC5L, CDK4, CDSN, CFL1, CHD4, CHTOP, CIRBP, CKAP4, CKB, CLIC1, CLTC, CLTCL1, CNN3, COA6, COPS5, COPS6, CORO1C, COXFA4, CPAP, CPSF1, CPSF6, CRKL, CSTA, CSTB, CTPS1,
CTSA, CTSD, CUL1, CUL2, CUL3, CUL4B, CUL5, CUL9, CYP2C8, CYP4Z2P, DAP3, DAZAP1, DCD, DCUN1D1, DDB1, DDOST, DDX1, DDX17, DDX21, DDX24, DDX27, DDX3X, DDX41, DDX5, DGAT2L7P,
DHX15, DHX30, DHX36, DHX57, DHX9, DKC1, DLAT, DLD, DLST, DNAAF4, DNAJA1, DNAJA2, DNAJB1, DNAJC10, DOK1, DOK7, DPF2, DSC2, DSG1, DSG4, DSP, DUT, DYNC1H1, DYNC1LI1, EBNA1BP2,
ECH1, EEF1A1, EEF1A2, EEF1B2, EEF1D, EEF1G, EEF2, EFTUD2, EIF2AK2, EIF4A1, EIF5A, EIF5A2, EIF6, ELAVL1, ENO1, ENO2, EPDR1, EPPK1, EPRS1, EWSR1, EXOSC1, EXOSC10, EXOSC2, EXOSC3, EXOSC4,
EXOSC9, EZR, F7, FAM91A1, FASN, FAU, FBL, FLCN, FLG, FLG2, FLNA, FLNB, FLNC, FNIP1, FOXK1, FOXK2, FTO, FTSJ3, FUS, FYCO1, G3BP1, G3BP2, GABARAP, GABARAPL1, GABARAPL2,
GAPDH, GAR1, GARS1, GART, GFAP, GGH, GLA, GLO1, GM2A, GMPPA, GMPS, GNL3, GPC4, GPC6, GPI, GRSF1, GRWD1, GSN, GSTP1, GTF2I, GTF3C3, GTPBP4, GUCY2F, GYG1, GYS1,
H1-0, H1-10, H1-2, H2AC4, H2AZ2, H2BC13, H2BC21, H4C6, HACD3, HADHA, HADHB, HAT1, HERC2, HLA-B, HNRNPA0, HNRNPA1, HNRNPA2B1, HNRNPA3, HNRNPAB, HNRNPC, HNRNPCL1, HNRNPD, HNRNPDL, HNRNPF, HNRNPH1,
HNRNPH2, HNRNPH3, HNRNPK, HNRNPL, HNRNPM, HNRNPR, HNRNPU, HNRNPUL1, HP1BP3, HPRT1, HSD17B10, HSD17B4, HSDL2, HSP90AA1, HSP90AA2P, HSP90AB1, HSP90AB2P, HSP90B1, HSPA1B, HSPA1L, HSPA4, HSPA4L, HSPA5, HSPA6, HSPA7,
HSPA8, HSPA9, HSPB1, HSPD1, HSPE1, HSPH1, HUWE1, HYOU1, IARS1, IGF2BP1, IGF2BP2, IGF2BP3, IGHG2, IGHM, IGKV1-5, ILF2, ILF3, IMPDH2, IPO5, IQSEC1, IRGQ, JUP, KARS1, KBTBD6, KCNH2,
KEAP1, KHSRP, KLHL12, KRT1, KRT10, KRT13, KRT14, KRT16, KRT17, KRT2, KRT24, KRT3, KRT31, KRT33B, KRT35, KRT4, KRT5, KRT6A, KRT6B, KRT6C, KRT71, KRT75, KRT76, KRT77, KRT78,
KRT80, KRT82, KRT85, KRT9, KYAT3, LANCL1, LARP1, LDHA, LETM2, LGALS3BP, LGALS7B, LGMN, LIN7A, LLGL1, LMNA, LRRC15, LRRC47, LSM2, LUC7L2, LYAR, MAP1A, MAP1B, MAP1LC3B, MAP1S, MARS1,
MATR3, MCCC2, MCM3, MCM5, MDH2, MIF, MMP2, MOV10, MPP2, MRM3, MSH6, MTHFD1, MTPN, MTREX, MYBBP1A, MYH9, MYL6, NACA, NAP1L1, NAP1L4, NBR1, NCBP1, NCOA7, NEDD4, NEK9,
NFKB1, NIF3L1, NIP7, NIPSNAP1, NIPSNAP2, NKRF, NME1, NOC3L, NOM1, NOP2, NPM1, NQO2, NSMAF, NTHL1, NUCLEOLIN, NUDT16L1, NUDT21, NUP210, NUP214, NUP88, NXF1, P4HB, PABPC1, PABPC4, PABPN1,
PACS1, PAICS, PAIP2, PCBD1, PCBP1, PCBP2, PCMT1, PCNA, PDCD6, PDHB, PDIA3, PDIA6, PDXK, PEBP1, PEF1, PFN1, PFN2, PGAM2, PGK1, PHB1, PHB2, PHGDH, PIP, PKM, PKP1,
PLEC, PLOD1, PLOD3, PLRG1, PLS3, POF1B, POFUT2, POLR1A, POLR2A, POLR2E, PPA1, PPIA, PPP1CC, PPP2CA, PPP2R1A, PPP2R2B, PPP3CB, PRDX1, PRDX2, PRDX3, PRDX4, PRDX6, PRH2, PRKAA1, PRKAG1,
PRKCI, PRKCZ, PRKDC, PRMT1, PRMT5, PRPF19, PRPF38B, PRPF39, PRPF6, PRPF8, PRPH, PRRC2C, PSMA6, PSMB1, PSMB2, PSMB5, PSMC3, PSMC4, PSME3, PSPC1, PTBP1, PUF60, PURA, PWP1, PYGL,
QDPR, QPCT, RAB11FIP5, RAB15, RAB1A, RAB33B, RAB39A, RAB3GAP2, RAB7A, RAE1, RANBP2, RANBP6, RASSF5, RBBP4, RBBP6, RBM14, RBM28, RBM34, RBM39, RBM4B, RBMX, RBMXL2, RCBTB1, RCC2, RCN2,
RDX, RFC1, RFC2, RFC4, RFC5, RNMT, RO60, RPF2, RPL10, RPL10A, RPL10L, RPL11, RPL12, RPL13, RPL13A, RPL14, RPL15, RPL18, RPL18A, RPL19, RPL21, RPL22, RPL23, RPL23A, RPL24,
RPL26L1, RPL27, RPL28, RPL3, RPL30, RPL31, RPL34, RPL35A, RPL36, RPL37A, RPL38, RPL4, RPL5, RPL6, RPL7, RPL7A, RPL7L1, RPL8, RPLP0, RPLP1, RPLP2, RPN1, RPS10, RPS11, RPS13,
RPS14, RPS15A, RPS16, RPS17, RPS18, RPS19, RPS2, RPS20, RPS23, RPS24, RPS25, RPS3, RPS3A, RPS4X, RPS5, RPS6, RPS7, RPS8, RPS9, RPTN, RRP1, RRS1, RSL1D1, RTCB, RTRAF,
RUVBL2, S100A11, S100A16, S100A8, S100A9, SAFB, SAFB2, SAMHD1, SDHA, SDHB, SEC23A, SEC23B, SEC24A, SEC24B, SEC24C, SERBP1, SERPINB13, SERPINB2, SERPINB3, SERPINB4, SERPINH1, SF3B1, SF3B3, SF3B4, SFN,
SFPQ, SHMT1, SLC16A1, SLC25A13, SLC25A3, SLC25A5, SLC25A6, SLK, SMARCA4, SMARCB1, SMARCC1, SMARCC2, SMC1A, SNRNP200, SNRNP27, SNRNP70, SNRPA, SNRPB, SNRPC, SNRPD1, SNRPD2, SNRPD3, SNRPE, SNRPF, SNRPG,
SPTAN1, SPTBN1, SQSTM1, SRP14, SRRM2, SRRT, SRSF1, SRSF10, SRSF11, SRSF2, SRSF3, SRSF4, SRSF5, SRSF7, SSB, SSBP1, SSR4, STBD1, STIP1, STK3, STK4, STRAP, STRBP, SUPT16H, SYNCRIP,
TAF15, TAGLN2, TARDBP, TBC1D15, TBC1D2B, TCP1, TEFM, TENM3, TEX10, TF, TFG, TGM1, TGM3, THOC6, TIA1, TIAL1, TIMM50, TMC1, TMED10, TMEM160, TNRC6B, TOP1, TPI1, TRA2A, TRAP1,
TRIM21, TRIM28, TRIM45, TSLIG3A, TSR1, TSR2, TTBK2, TTN, TUBA1C, TUBA4A, TUBB, TUBB1, TUBB2A, TUBB4B, TUFM, TUT4, TXN, U2AF1, U2AF2, U2SURP, UBA5, UBA52, UBC, UNC80, VDAC2,
VIM, VSIG8, VTN, WBP2, WDFY3, WDR11, WDR45B, WDR48, WDR5, WDR62, WDR77, XPNPEP3, XRCC5, XRCC6, XRN2, YAE1, YBX1, YBX3, YTHDC2, YTHDF2, YWHAB, YWHAE, YWHAQ, YWHAZ, ZC3H4,
ZC3HAV1L, ZNF207, ZNF326, ZNF510, ZNF638
